Organism: Homo sapiens
Source: miEAA, miRWalk GO mature

microRNAs (12):
hsa-miR-26b-5p, hsa-miR-342-3p, hsa-miR-92a-3p, hsa-miR-122-5p, hsa-miR-375-3p, hsa-miR-18a-3p, hsa-miR-1-3p, hsa-miR-484, hsa-miR-296-3p, hsa-miR-324-3p, hsa-miR-331-3p, hsa-miR-320a-3p

microRNA set: GO0010669 epithelial structure maintenance
